PSG11 (Homo sapiens): relations recorded in curated interaction databases

PSG11 interacts with AACS (BioGRID) [PMID 33961781]; ABCF3 (BioGRID) [PMID 33961781]; ACTR5 (BioGRID) [PMID 33961781]; ANKHD1 (BioGRID) [PMID 33961781]; ANKS1A (BioGRID) [PMID 33961781]; APAF1 (BioGRID) [PMID 33961781]; ARAP3 (BioGRID) [PMID 33961781]; ARHGEF1 (BioGRID) [PMID 33961781]; ARMC6 (BioGRID) [PMID 33961781]; ARMS2 (IntAct) [PMID 19696174]; BRAT1 (BioGRID) [PMID 33961781]; CHTF18 (BioGRID) [PMID 33961781]; CHUK (BioGRID) [PMID 33961781]; COASY (BioGRID) [PMID 33961781]; DHFR (BioGRID) [PMID 33961781]; DHX32 (BioGRID) [PMID 33961781]; DIS3 (BioGRID) [PMID 33961781]; DNAAF5 (BioGRID) [PMID 33961781]; DSC2 (BioGRID) [PMID 33961781]; EIF2AK2 (BioGRID) [PMID 33961781]; ESRP2 (BioGRID) [PMID 33961781]; FOXK1 (BioGRID) [PMID 33961781]; FOXK2 (BioGRID) [PMID 33961781]; GAK (BioGRID) [PMID 33961781]; GAPDHS (IntAct/BioGRID) [PMID 26186194, 28514442, 33961781].
PSG11 interacts with HDLBP (BioGRID) [PMID 33961781]; IKBKG (BioGRID) [PMID 33961781]; MAP2K3 (BioGRID) [PMID 33961781]; MAPK8 (BioGRID) [PMID 33961781]; NAB2 (BioGRID) [PMID 33961781]; NCAPD2 (BioGRID) [PMID 33961781]; NEIL2 (BioGRID) [PMID 33961781]; NFKB2 (BioGRID) [PMID 33961781]; NLGN3 (IntAct/BioGRID) [PMID 25464930]; NLRP2 (BioGRID) [PMID 33961781]; ODAD2 (BioGRID) [PMID 33961781]; OXSR1 (BioGRID) [PMID 33961781]; PDXDC1 (BioGRID) [PMID 33961781]; PMVK (BioGRID) [PMID 33961781]; POLD1 (BioGRID) [PMID 33961781]; POLE (BioGRID) [PMID 33961781]; PPFIBP1 (BioGRID) [PMID 33961781]; PSG4 (IntAct/BioGRID) [PMID 26186194, 28514442, 33961781]; PTBP3 (BioGRID) [PMID 33961781]; QRICH1 (BioGRID) [PMID 33961781]; RAD17 (BioGRID) [PMID 33961781]; RBPMS (BioGRID) [PMID 32296183]; RGL3 (BioGRID) [PMID 33961781]; RIN1 (BioGRID) [PMID 33961781]; RIPK1 (BioGRID) [PMID 33961781].
PSG11 interacts with RNF31 (BioGRID) [PMID 33961781]; RTCA (BioGRID) [PMID 33961781]; SHD (BioGRID) [PMID 25814554]; SYMPK (BioGRID) [PMID 33961781]; THBS1 (BioGRID) [PMID 33961781]; TRIP12 (BioGRID) [PMID 33961781]; UBXN6 (BioGRID) [PMID 33961781]; VCPIP1 (BioGRID) [PMID 33961781]; XAB2 (BioGRID) [PMID 33961781]; YTHDF1 (BioGRID) [PMID 33961781]; ZSWIM8 (BioGRID) [PMID 33961781].